Organism: Homo sapiens
Source: ChEA3 tissue library, osteoblast
Content: genes co-expressed with the factor in samples of this tissue

Co-expressed genes (300):
RP11-795J1.2, SMG1P3, KLHL11, STON2, ILF2P1, CTD-2008O4.1, RP11-277I20.2, HSBP1P1, RP11-687F6.4, H4C4, MAPK9, AC005086.3, SLC25A47P1, NFU1P2, SMG1P1, RP4-777G9.1, TRAPPC2P2, ELOBP4, RAB37, RIMBP3C, AP000769.1, HLA-Z, CHCHD4P5, H2AC21, RP11-176H8.1,
RP11-410C4.2, ZNF460, MTRNR2L10, AC000367.1, BMS1P22, PLCG2, RPS3AP42, AP000857.2, SOD2P1, KCNJ13, OR3D1P, RPS26P5, AC083875.2, AC004945.1, CTB-159G17.4, H1-5, RBM15, SNRPGP18, TAS2R9, IPO8P1, H4C5, RP11-3K24.3, POMK, ZNF442, AL358113.1,
RP11-532F6.2, EIF4E2P1, H2AC4, RP11-21M7.2, TCP11L2, GPR137C, AC093084.1, ICA1L, RP1-102G20.4, H2BC3, H1-4, OMG, TIGD1, RP1-34B20.21, ZBTB20, TMEM14EP, TNRC6B, H4C16, RP1-27C22.1, H4C6, RP11-673D15.7, RP11-170N16.2, ERBIN, RP11-453N18.1, KLHL24,
H4C2, SLCO4C1, RP11-420B22.2, DUTP7, H2BC13, MTRNR2L13, PRR13P1, RPL36AP48, RTL1, ANKRD36C, MTRNR2L1, RP11-81B10.2, GPR22, FMO3, RP11-666A8.11, CTB-20D2.1, RP11-201O14.1, ANKRD30BL, POU5F2, TAS2R30, H2AC20, RPL13AP17, RP11-430H12.2, RP11-320P11.1, RP11-5N19.3,
RSU1P3, H4C3, RPS16P5, RP11-1415C14.4, ACSM5, DIP2C-AS1, HLA-DPB2, AC007327.6, MARK2P8, MKRN5P, H2BC4, H2AC17, SPATA31G1, PHB1P2, ZNF805, RP11-124L9.1, RP11-19G24.2, KATNBL1P2, MTRNR2L8, IL7, H2BC10, LINGO3, RP11-272L13.4, MTRNR2L12, H2AC15,
RP11-613M10.8, RP11-393I2.2, RP11-1J11.1, DNAH7, KIAA0825, SHOC1, TRIM17, CTC-527H23.1, DYRK1A, RP13-461N9.2, EML2, LHFPL5, ANAPC10P1, PPEF2, H2AC12, RP11-144O23.22, RP11-445J14.1, PCDHGB8P, ZSWIM1, FBXW7, HIPK3, FAM133CP, ZNF490, RPS26P21, BMS1P7,
H2AC7, AC016549.1, AC092881.1, APOBEC4, HSPD1P11, SLC1A6, NXNL2, TBL1XR1, UHRF2P1, AC069063.2, RP11-8L18.3, RP11-525G12.1, H2AC14, ZNF451, TRAJ5, OR7E13P, ANKRD36B, AP3B2, KRT18P12, GCSAML, FAM204CP, RP11-475D10.5, TNPO1P1, NIP7P3, OR12D3,
AC074375.1, EVI2A, ZNF543, RP11-180I4.1, RP11-272L13.2, SNX2P2, KCND2, ZNF557, RP11-2J18.1, CSPG4P11, RP11-768G7.1, COX6CP14, RP11-317B17.4, RPL21P23, RPL18P10, RP3-453I5.2, RP11-384L8.2, RPS4XP5, PCNAP1, EYA1, VNN3P, RP11-307N16.6, PLLP, RP11-162A12.3, RP11-16E23.4,
RPL3P6, PARGP1, RP11-603K19.1, DAOA, ZBED6, AP004290.1, ANKRD44, MRPL37P1, RP11-193I22.2, TTC34, RP11-182I10.2, GNG10P1, SUMO2P14, SLC35E2A, RTEL1P1, AMFR, H2AC13, RP5-916O11.3, B3GAT1, RPL12P20, SFT2D2, H3C3, DDX3P2, RLIMP1, MTCYBP32,
RP11-631M6.3, DDX18P5, LARP4P, RPL17P17, RP11-157K17.5, PRDX2P3, PSAPL1, TULP4, ZNF808, HMGB1P23, RP11-9J18.1, CDS2, ZNF652, POU2F1, ZNF782, OR7E2P, CEP192, GPR18, OFD1P17, RNF169, CEP295NL, KRT18P31, COX6CP15, RELL1, RP11-43D4.2,
H2BC15, ANKRD36, RAB5CP1, LONRF2P1, VPS13C, SMG1P4, ZNF415P1, AC004076.9, RP11-680G24.4, CSPG4P10, RP11-484L7.2, BLID, PNPT1P1, OR52D1, PPP1R17, TBCAP2, ANGPTL3, CFL1P3, PTPRS, TOR1AIP2, RP11-397P13.6, CATSPERT, APLF, RP11-211A18.1, ZNF484,
ZNF121, RP1-261D10.1, KANSL1L, MCM9, RALGAPA1P1, H3C10, RP11-424M22.1, RP11-613H2.1, AC096921.2, RP11-767L7.2, SEPTIN7P6, RP11-351O1.4, SAMD11P1, PIAS2, DYNC2H1, RP4-728D4.3, ERVFRD-1, CCDC7, CTA-298G8.2, RP11-208G20.3, BIRC6, UBE2FP2, HECA, NUDT3, H3C11

Transcription factor: NKX2-3 (NK2 homeobox 3)
